GO term: diphthine synthase activity
Species: Danio rerio
Database: Gene Ontology annotations
Description: Catalysis of the reaction: 2-[(3S)-amino-3-carboxypropyl]-L-histidyl-[translation elongation factor 2] + 3 S-adenosyl-L-methionine = diphthine-[translation elongation factor 2] + 3 H+ + 3 S-adenosyl-L-homocysteine.
Identifier: GO:0004164
Parent terms: is a protein methyltransferase activity; is a S-adenosylmethionine-dependent methyltransferase activity
Aspect: molecular function
Evidence codes: IEA electronic annotation

Genes annotated directly (1):
- dph5 (diphthamide biosynthesis 5): enables, IEA
